# oxidoreductase activity, acting on the CH-NH2 group of donors, oxygen as acceptor

Organism: Gallus gallus
Source: Gene Ontology annotations
Aspect: molecular function
Evidence codes: IEA electronic annotation

Catalysis of an oxidation-reduction (redox) reaction in which a CH-NH2 group acts as a hydrogen or electron donor and reduces an oxygen molecule.

Genes annotated directly: enables, IEA (7):
- LOXL3 (lysyl oxidase like 3)
- LOXL1 (lysyl oxidase like 1)
- AOC1 (amine oxidase, copper containing 1)
- LOXL2 (lysyl oxidase like 2)
- AOC3 (amine oxidase, copper containing 3)
- LOXL4 (lysyl oxidase like 4)
- LOX (lysyl oxidase)

Further genes annotated to more specific terms (11):
LOC101751752 MAOB RNLS PNPO DAO A0A8V1A7P6 MAOA A0A8V0X2V5 IL4I1 SCARI82 SCARI80

Identifier: GO:0016641
Parent terms: is a oxidoreductase activity, acting on the CH-NH2 group of donors
Child terms with annotated genes: protein-lysine 6-oxidase activity (10); pyridoxamine phosphate oxidase activity (1); diamine oxidase activity (1); monoamine oxidase activity (7)
